# regulation of NMDA receptor activity

Organism: Sus scrofa
Source: Gene Ontology annotations
Aspect: biological process
Evidence codes: ISS sequence or structural similarity

Any process that modulates the frequency, rate or extent of N-methyl-D-aspartate selective glutamate receptor activity.

Genes annotated directly (1):
- OPRM1 (opioid receptor mu 1): involved in, ISS

Identifier: GO:2000310
Synonyms: regulation of N-methyl-D-aspartate selective glutamate receptor activity
Parent terms: is a regulation of transmembrane transporter activity; is a regulation of neurotransmitter receptor activity
